OE21
Homo sapiens, Enrichr library DepMap CRISPR GeneDependency CellLines 2023

Set type: genes whose CRISPR knockout reduces the fitness of a cancer cell line
Resource: https://depmap.org/

Genes (513):
AARS2 ACHE ADAT3 AIFM1 ALDOC ALG8 ALKBH4 ALX3 ANKRD11 ANKRD17 ANKRD36 ANKRD49 AP2A1 API5 ARHGAP11A ARHGAP21 ARHGAP5 ARHGEF7 ARID2 ARMC10 ARMC5 ARPC2 ASH2L ATG101 ATP13A1
ATP5MG ATP5PF ATP6V0E1 ATXN10 ATXN7L3 AUP1 B3GNT2 BAMBI BBLN BET1 BIRC2 BIRC6 BRD2 BRK1 BRMS1 BTAF1 C18ORF21 C1D C1orf52 C1QBP C1QTNF4 C9orf78 CA5A CACNB3 CAND1
CAPRIN1 CARM1 CASC3 CCDC12 CCNB1IP1 CCP110 CD151 CD2BP2 CDC42EP2 CDC42SE1 CDK6 CEP135 CEP295 CEP97 CFAP97D1 CHCHD3 CHCHD5 CHD8 CHM CIRSR CKS2 CLPB CMC1 CMIP CNOT11
CNOT9 COA5 COA7 COASY COG7 COIL COP1 COQ2 COX10 COX11 COX4I2 CPOX CSDE1 CTDNEP1 CTSF CTTN CUL2 CXADR CXXC1 DARS2 DAXX DCPS DDA1 DDX1 DDX19A
DDX28 DERL1 DET1 DHX30 DICER1 DIRAS3 DNAJC30 DNLZ DPH1 DPY30 DRAP1 DRG1 DROSHA E2F4 EARS2 EDF1 EEF1A1 EFR3A EGFR EHMT2 EIF1AY EIF3L EIF5B ENO1 ERBB3
EXOC4 FADD FAF2 FAM120A FAM222B FAM25A FANCM FARS2 FCGR1A FCHO2 FERMT1 FOXK1 FOXO3 FUBP1 G3BP1 GADD45GIP1 GET1 GET4 GFM1 GLMN GMNN GOLGA6L6 GPAT2 GPATCH1 GRK2
GTSE1 H2BC18 H2BC3 H3-4 H3C11 HAP1 HAPSTR1 HEXIM1 HNRNPA1L2 HNRNPF HSD17B10 HSD17B12 HSPA14 HUS1 ICE2 IDH3A IL36G ILK IMMT IMPDH2 INHBE INTS4 IQGAP1 IREB2 IRF2
ISYNA1 ITGB1 JPH4 KAT2A KATNB1 KDM8 KHSRP KIAA2013 KIF18B KIF2C KLF16 KLF5 KLHL11 KLHL12 KMT2B KNTC1 KRAS KRT8 KRTAP4-3 KRTAP5-1 KRTAP5-3 KRTCAP2 LAMTOR4 LANCL2 LARP1
LARP4 LARS2 LCE1F LCE2C LEMD2 LEMD3 LGALS7B LGALS9B LIN54 LMNA LRRC37B LRRC51 LRWD1 LST1 LTB4R MAP1LC3B MAPRE1 MARK2 MBLAC1 MBTPS2 MCMBP MED10 MED19 MED7 METTL1
METTL17 MGA MIB1 MIOS MIX23 MPV17L2 MRE11 MRPL11 MRPL12 MRPL14 MRPL15 MRPL16 MRPL17 MRPL18 MRPL19 MRPL23 MRPL28 MRPL3 MRPL40 MRPL44 MRPL46 MRPL47 MRPL48 MRPL50 MRPL54
MRPL9 MRPS18B MRPS18C MRPS2 MRPS25 MRPS26 MRPS27 MRPS28 MRPS31 MRPS35 MRPS6 MRPS7 MRPS9 MT1G MT2A MYBL2 MYO9B MZT2B NAF1 NASP NCKAP1 NCOA4 NDUFA8 NDUFB11 NDUFS2
NFE2L2 NFYA NIPBL NKAPD1 NPM1 NR2C2AP NRDC NSUN4 NUP35 NUPR2 NXT1 OR4D10 OR4D2 OR4K1 OR4N2 OR7G3 OST4 OTUD5 PABIR1 PAQR8 PARL PARS2 PAXIP1 PBRM1 PC
PCNX3 PDCD5 PDCL PDCL3 PDE12 PEX1 PHKG1 PI4KB PIK3CA PIK3R4 PKN2 PNISR POLG POLR1G POTEH PPA2 PPIH PPP1R35 PRCC PRKRIP1 PROCA1 PRORP PRPF39 PRRC2A PSMG1
PSRC1 PTCD1 PTK2 PTP4A1 QRICH1 QRSL1 RAB10 RAB18 RAB34 RAB5C RAB7A RALGAPA1 RANBP1 RAPGEFL1 RARS2 RASGRP2 RBM10 RBM15 RBM33 RBSN RCC1L REXO2 RGP1 RICTOR RMI2
RNASEK RNF168 RNF181 RNF31 RPL13A RPL15 RPL21 RPL23A RPL35A RPL36A RPL41 RPL6 RPL7L1 RPRD1B RPS10 RPS2 RPSA RPUSD4 RRAGA RRAGC RRN3 RSAD1 RSPH9 RTTN SACK1D
SAMD4B SAP130 SCNM1 SCYL1 SDHAF2 SEPTIN14 SETD2 SETDB1 SFTA2 SHC1 SINHCAF SLC22A15 SLC25A26 SLC25A28 SLC25A41 SLC25A5 SLC2A1 SLC33A1 SLC35A1 SLC35A2 SLC35B2 SLC39A10 SLC3A2 SLC4A7 SLC6A8
SMARCA4 SMG1 SMURF1 SNRPA SNRPD3 SNTA1 SNX32 SOWAHC SOX2 SPACDR SPAG5 SPATA31A7 SPRR1B SPTSSA SREK1 SSR2 STAG2 STAMBP STARD7 STK40 STRIP1 STT3A STX4 STXBP3 SUMF2
SUMO2 TACC3 TADA2A TADA3 TAF1D TBC1D10C TDP2 TEAD3 TECR TEDC2 TEFM TEKT4 TEN1 TFAP4 TFB1M TFG TGFBRAP1 TGIF1 THAP12 TIMM17A TIMM8A TIPARP TIPRL TKT TLCD1
TLN1 TM2D1 TM2D2 TM2D3 TM9SF2 TMEM127 TMEM165 TMSB10 TNPO1 TPRKB TRAF2 TRAPPC13 TRAPPC14 TRIB1 TRIP13 TRMT10C TRNAU1AP TRUB2 TSLIG3B TUBB4B TUBE1 TUFM TWNK TXNRD1 UBA5
UBA6 UBAP2L UBE2G2 UBE2V1 UBR5 UFM1 UGCG UNC50 UQCC1 UQCRQ USE1 USP18 VCL VEZT VOPP1 VPS16 VPS45 VPS4A VPS52 VPS54 VPS8 VTI1B WAC WARS2 WDR36
WDR70 WWTR1 XYLT2 YWHAZ ZFAND5 ZFC3H1 ZFP36L1 ZFP69 ZNF236 ZNF511 ZRANB2 ZSWIM8 ZZZ3
